chronic asthma
Xenopus tropicalis, Alliance of Genome Resources disease annotations

An asthma that is characterized by the development of persistent airway inflammation and recurrent attacks of breathlessness and wheezing, which vary in severity and frequency.

Identifier: DOID:0080809
Synonyms: chronic obstructive asthma; chronic obstructive asthma with acute exacerbation; chronic obstructive asthma with status asthmaticus
Parent terms: is a asthma
Child terms with annotated genes: extrinsic asthma (35); childhood-onset asthma (23); nocturnal asthma (2); intrinsic asthma (58)
Evidence codes: IEA electronic annotation

Associated genes (3):
- ngf (nerve growth factor): implicated via orthology, IEA based on Ngf (Rno)
- pgap3 (post-GPI attachment to proteins 3): implicated via orthology, IEA based on PGAP3 (Hsa)
- zpbp2 (zona pellucida binding protein 2): implicated via orthology, IEA based on ZPBP2 (Hsa)

Further genes annotated to more specific terms (96):
- ptgs2 (prostaglandin-endoperoxide synthase 2)
- faslg (Fas ligand)
- mhc1-uba7.2 (major histocompatibility complex, class 1, UB alpha chain, subfamily 7, member 2)
- adrb2 (adrenoceptor beta 2)
- stip1 (stress induced phosphoprotein 1)
- mhc1-uba13.3 (major histocompatibility complex, class 1, UB alpha chain, subfamily 13, member 3)
- il6 (interleukin 6)
- nos1 (nitric oxide synthase 1)
- mpo (myeloperoxidase)
- mhc1-uba7.4 (major histocompatibility complex, class 1, UB alpha chain, subfamily 7, member 4)
- bcl2 (B-cell CLL/lymphoma 2)
- LOC100494615 (ovomucoid)
- ccl5 (chemokine (C-C motif) ligand 5)
- pcdh1 (protocadherin 1)
- alox5 (arachidonate 5-lipoxygenase)
- tbx21 (T-box 21)
- ppia (peptidylprolyl isomerase A (cyclophilin A))
- mhc1-uba7.6 (major histocompatibility complex, class 1, UB alpha chain, subfamily 7, member 6)
- mhc1-uba1.2 (major histocompatibility complex, class 1, UB alpha chain, subfamily 1, member 2)
- mhc1-uca (major histocompatibility complex, class 1, UC alpha chain)
- ptgdr (prostaglandin D2 receptor (DP))
- mhc1-uba2 (major histocompatibility complex, class 1, UB alpha chain, subfamily 2, member 1)
- pkdcc.2 (protein kinase domain containing, cytoplasmic)
- ptger3 (prostaglandin E receptor 3)
- mhc2-daa (major histocompatibility complex, class II, DA alpha)
- adcy9 (adenylate cyclase 9)
- LOC101734387 (major histocompatibility complex class I-related gene protein-like)
- mhc1-uba7.5 (major histocompatibility complex, class 1, UB alpha chain, subfamily 7, member 5)
- mhc1-uba13 (major histocompatibility complex, class 1, UB alpha chain, subfamily 13, member 1)
- il7r (interleukin 7 receptor)
- LOC100496615 (sialic acid-binding lectin)
- sema3d (semaphorin 3D)
- trpv1 (transient receptor potential cation channel, subfamily V, member 1)
- lrrc3c (leucine rich repeat containing 3C)
- cdhr3 (cadherin related family member 3)
- ltc4s.2 (leukotriene C4 synthase, gene 2)
- ctnna3 (catenin alpha 3)
- hlx (H2.0 like homeobox)
- mhc1-uda (major histocompatibility complex, class 1, UD alpha chain)
- mhc1-uba13.5 (major histocompatibility complex, class 1, UB alpha chain, subfamily 13, member 5)
- mhc1-uba5 (major histocompatibility complex, class 1, UB alpha chain, subfamily 5)
- tbxa2r (thromboxane A2 receptor)
- mhc1-uba15 (major histocompatibility complex, class 1, UB alpha chain, subfamily 15)
- hsp70 (heat shock 70kDa protein)
- ltc4s (leukotriene C4 synthase, gene 1)
- hspa1l (heat shock protein family A (Hsp70) member 1 like)
- epx (eosinophil peroxidase)
- ifngr2.2 (interferon gamma receptor 2 (interferon gamma transducer 1), gene 2)
- trpa1 (transient receptor potential cation channel, subfamily A, member 1)
- mhc1-uba16.4 (major histocompatibility complex, class 1, UB alpha chain, subfamily 16, member 4)
- mhc1-uba14 (major histocompatibility complex, class 1, UB alpha chain, subfamily 14)
- rora (RAR related orphan receptor A)
- rcbtb1 (regulator of chromosome condensation (RCC1) and BTB (POZ) domain containing protein 1)
- cacng6 (calcium channel, voltage-dependent, gamma subunit 6)
- glcci1 (glucocorticoid induced 1)
- wdr36 (WD repeat domain 36)
- pde4d (phosphodiesterase 4D)
- gc (group-specific component (vitamin D binding protein))
- tap2 (transporter 2, ATP-binding cassette, sub-family B (MDR/TAP))
- LOC116406716 (transporter 2, ATP binding cassette subfamily B member)
- mhc1-uba13.4 (major histocompatibility complex, class 1, UB alpha chain, subfamily 13, member 4)
- XB5802829 (amphinase-4-like)
- mhc1-uba16.3 (major histocompatibility complex, class 1, UB alpha chain, subfamily 16, member 3)
- mhc1-uba13.2 (major histocompatibility complex, class 1, UB alpha chain, subfamily 13, member 2)
- ptgfr (prostaglandin F receptor (FP))
- ccr2 (chemokine (C-C motif) receptor 2)
- ptger4 (prostaglandin E receptor 4)
- tacr1 (tachykinin receptor 1)
- mr1l (major histocompatibility complex, class I-related like)
- mhc1-uba7.3 (major histocompatibility complex, class 1, UB alpha chain, subfamily 7, member 3)
- cysltr1 (cysteinyl leukotriene receptor 1)
- hpgds (hematopoietic prostaglandin D synthase)
- mhc2-dab (major histocompatibility complex, class II, DA beta)
- ikzf3 (IKAROS family zinc finger 3)
- mhc1-uba16 (major histocompatibility complex, class 1, UB alpha chain, subfamily 16, member 1)
- ptgir (prostaglandin I2 receptor)
- mhc1-uba4 (major histocompatibility complex, class 1, UB alpha chain, subfamily 4)
- hspa1b (heat shock protein family A (Hsp70) member 1B)
- edn1 (endothelin 1)
- nfkbia (NFKB inhibitor alpha)
- LOC100488106 (peptidyl-prolyl cis-trans isomerase)
- cyp27b1 (cytochrome P450 family 27 subfamily B member 1)
- tnc (tenascin C)
- fancc (FA complementation group C)
- npsr1 (neuropeptide S receptor 1)
- ifngr2 (interferon gamma receptor 2 (interferon gamma transducer 1), gene 1)
- mhc1-uaa (major histocompatibility complex, class I, UA alpha chain)
- havcr1 (hepatitis A virus cellular receptor 1)
- fas (Fas cell surface death receptor)
- LOC100490728 (major histocompatibility complex class I-related gene protein-like)
- mhc1-uba16.2 (major histocompatibility complex, class 1, UB alpha chain, subfamily 16 member 2)
- ptger2 (prostaglandin E receptor 2)
- dennd1b (DENN/MADD domain containing 1B)
- nos2 (nitric oxide synthase 2)
- vdr (vitamin D receptor)
- rnase4 (ribonuclease A family member 4)
